Organism: Homo sapiens
Source: miEAA, miRPathDB GO Biological process mature

microRNAs (1):
- hsa-miR-4727-5p

microRNA set: acylglycerol acyl-chain remodeling
